# MP_ABSENT_HAIR_FOLLICLES

Organism: Mus musculus
Source: MSigDB 2026.2.Mm, Mammalian Phenotype Ontology

missing epidermal invaginations from which the hair shaft develops

Members (7):
- Cask (calcium/calmodulin dependent serine protein kinase)
- Ctnnb1 (catenin beta 1)
- Edar (ectodysplasin-A receptor)
- Ift27 (intraflagellar transport 27)
- Ngfr (nerve growth factor receptor (TNFR superfamily, member 16))
- Shh (sonic hedgehog signaling molecule)
- Trp63 (transformation related protein 63)

Exact source: MP:0000378
